protein tyrosine/serine/threonine phosphatase activity
Rattus norvegicus, Gene Ontology annotations

Catalysis of the reactions: protein serine + H2O = protein serine + phosphate; protein threonine phosphate + H2O = protein threonine + phosphate; and protein tyrosine phosphate + H2O = protein tyrosine + phosphate.

Identifier: GO:0008138
Parent terms: is a phosphoprotein phosphatase activity
Child terms with annotated genes: MAP kinase tyrosine/serine/threonine phosphatase activity (14)
Aspect: molecular function
Evidence codes: IBA biological aspect of ancestor; IDA direct assay; IEA electronic annotation; ISO sequence orthology; ISS sequence or structural similarity; TAS traceable author statement

Genes annotated directly (10):
- Dusp12 (dual specificity phosphatase 12): enables, IEA; IBA; ISO
- Dusp18 (dual specificity phosphatase 18): enables, ISS; ISO
- Dusp23 (dual specificity phosphatase 23): enables, IBA; IEA; ISO
- Dusp26 (dual specificity phosphatase 26): enables, IEA; IBA; ISO
- Dusp29 (dual specificity phosphatase 29): enables, IEA; ISS; IBA; ISO
- Dusp6 (dual specificity phosphatase 6): enables, IDA PMID:8631996
- Eya3 (EYA transcriptional coactivator and phosphatase 3): enables, ISO
- Mtmr3 (myotubularin related protein 3): enables, ISO
- Pten (phosphatase and tensin homolog): enables, TAS PMID:14718524
- Styxl2 (serine/threonine/tyrosine interacting like 2): enables, IEA; IBA

Genes annotated directly: enables, IEA (34):
- Dusp9 (dual specificity phosphatase 9)
- Ptpn18 (protein tyrosine phosphatase, non-receptor type 18)
- Ptprb (protein tyrosine phosphatase, receptor type, B)
- Ptp4a2l1 (protein tyrosine phosphatase 4A2 like 1)
- Ptprm (protein tyrosine phosphatase, receptor type, M)
- Ptprd (protein tyrosine phosphatase, receptor type, D)
- Cdc14a (cell division cycle 14A)
- Ptpn12 (protein tyrosine phosphatase, non-receptor type 12)
- Dusp2 (dual specificity phosphatase 2)
- Dusp10 (dual specificity phosphatase 10)
- Ptpn13 (protein tyrosine phosphatase, non-receptor type 13)
- Ptpn22 (protein tyrosine phosphatase, non-receptor type 22)
- Ssh1 (slingshot protein phosphatase 1)
- Dusp16 (dual specificity phosphatase 16)
- Ptpdc1 (protein tyrosine phosphatase domain containing 1)
- Dusp14l1 (dual specificity phosphatase 14-like 1)
- Cdc14b (cell division cycle 14B)
- Ptpn3 (protein tyrosine phosphatase, non-receptor type 3)
- Ptprg (protein tyrosine phosphatase, receptor type, G)
- Ptpn4 (protein tyrosine phosphatase, non-receptor type 4)
- Ptprk (protein tyrosine phosphatase, receptor type, K)
- Dusp8 (dual specificity phosphatase 8)
- Ptpru (protein tyrosine phosphatase, receptor type, U)
- Ptpro (protein tyrosine phosphatase, receptor type, O)
- Ssh2 (slingshot protein phosphatase 2)
- Ptp4a3 (protein tyrosine phosphatase 4A3)
- Ptpn14 (protein tyrosine phosphatase, non-receptor type 14)
- Ptprt (protein tyrosine phosphatase, receptor type, T)
- Ptprh (protein tyrosine phosphatase, receptor type, H)
- Ptprj (protein tyrosine phosphatase, receptor type, J)
- Dusp14 (dual specificity phosphatase 14)
- Dusp28 (dual specificity phosphatase 28)
- Rngtt (RNA guanylyltransferase and 5'-phosphatase)
- Dusp21 (dual specificity phosphatase 21)

Genes annotated directly: enables, IEA; ISO (8):
Dusp1, Dusp13a, Dusp13b, Dusp15, Dusp22, Dusp3, Dusp5, Ppm1f

Further genes annotated to more specific terms (2):
Dusp4, Dusp7
